MCM5
Homo sapiens, Harmonizome dataset NURSA Protein-Protein Interactions

minichromosome maintenance complex component 5. The protein encoded by this gene is structurally very similar to the CDC46 protein from S. cerevisiae, a protein involved in the initiation of DNA replication. The encoded protein is a member of the MCM family of chromatin-binding proteins and can interact with at least two other members of this family. The encoded protein is upregulated in the transition from the G0 to G1/S phase of the cell cycle and may actively participate in cell cycle regulation. [provided by RefSeq, Jul 2008] (NCBI Entrez Gene Database, 4174)

Link: http://www.ncbi.nlm.nih.gov/gene/4174
Set type: interacting protein
Association: protein-protein associations by co-occurrence of proteins in complexes recovered using IP-MS
Measurement: protein complex by immuno-precipitation followed by mass spectrometry

Genes (5):
MCM7 MCM6 MCM2 MCM3 MCM4
